Organism: Homo sapiens
Source: Enrichr library Tabula Sapiens
Set type: marker genes of a cell type
Resource: https://tabula-sapiens-portal.ds.czbiohub.org/

Genes (100):
APOE, B2M, C1QA, C1QB, C1QC, CD63, CD74, CST3, CTSB, CTSD, CYBA, EEF1A1, EIF1, FAU, FTH1, FTL, GAPDH, GPX1, HERPUD1, HLA-DPA1, HLA-DRA, HSP90AA1, HSPA1A, ITM2B, MT-ATP6,
MT-CO1, MT-CO2, MT-CO3, MT-CYB, MT-ND1, MT-ND2, MT-ND3, MT-ND4, MT-ND5, PTMA, RACK1, RGS1, RPL10A, RPL11, RPL12, RPL13A, RPL15, RPL18, RPL18A, RPL19, RPL21, RPL23A, RPL26, RPL27A, RPL28,
RPL29, RPL3, RPL30, RPL32, RPL34, RPL35, RPL35A, RPL36, RPL37, RPL37A, RPL38, RPL39, RPL41, RPL5, RPL6, RPL7A, RPL8, RPL9, RPLP1, RPLP2, RPS11, RPS13, RPS14, RPS15, RPS15A,
RPS16, RPS18, RPS19, RPS2, RPS20, RPS21, RPS23, RPS24, RPS27, RPS27A, RPS28, RPS29, RPS3, RPS3A, RPS4X, RPS6, RPS7, RPS8, RPS9, TMSB10, TMSB4X, TPT1, TYROBP, UBA52, VIM

Gene set: Prostate-myeloid Cell
